mitochondrial [2Fe-2S] assembly complex
Danio rerio, Gene Ontology annotations

A protein complex capable of forming 2Fe-2S clusters in mitochondria. In humans it consists of ISCU, NFS1, LYRM4, NDUFAB1 and FXN.

Identifier: GO:0099128
Synonyms: mitochondrial ISCU complex
Parent terms: is a mitochondrial protein-containing complex; is a L-cysteine desulfurase complex; is a iron-sulfur cluster assembly complex
Aspect: cellular component
Evidence codes: IEA electronic annotation

Genes annotated directly (1):
- iscua (iron-sulfur cluster assembly enzyme a): part of, IEA
